# subchondral

Organism: Homo sapiens
Source: Harmonizome dataset GeneRIF Biological Term Annotations
Set type: biological term
Association: gene-biological term associations from literature-supported statements describing functions of genes
Measurement: association by literature curation

Genes (12):
- IL6 (interleukin 6)
- TNFRSF11B (TNF receptor superfamily member 11b)
- SOST (sclerostin)
- COL1A1 (collagen type I alpha 1 chain)
- TNFSF11 (TNF superfamily member 11)
- MMP13 (matrix metallopeptidase 13)
- IL17A (interleukin 17A)
- FN1 (fibronectin 1)
- SIRT1 (sirtuin 1)
- EPHB4 (EPH receptor B4)
- F2RL1 (F2R like trypsin receptor 1)
- EFNB2 (ephrin B2)
